# mesenchymal stem cell

Organism: Homo sapiens
Source: Harmonizome dataset TISSUES Text-mining Tissue Protein Expression Evidence Scores
Set type: tissue
Association: protein-tissue associations from automated text-mining of biomedical literature
Measurement: association by text-mining

A special adult stem cell, which is a multipotent stem cell, that can be found in bone marrow and can produce all cell types of bone, cartilage, fat, blood, and connective tissues. (BRENDA Tissue and Enzyme Source Ontology, BTO_0003298)

Genes (657):
RUNX2, BMP2, THY1, BGLAP, CD44, ALPL, CD34, ALPG, ALPP, ACAN, SOX9, NANOG, SP7, MCAM, SPP1, NES, IBSP, CXCL12, VEGFA, SOX2, FGF2, HBA1, TGFB3, HBA2, PPARG,
COL2A1, PROM1, ELAVL3, TGFB1, BMP7, GATA4, IVD, TSPO, FN1, COL1A1, GDF2, AKT1, DKK1, VCAM1, COL10A1, IDO1, IGF1, TERT, SPARC, TNNT2, BMP6, BMP4, GJA1, VWF, FABP4,
NGFR, TNMD, BDNF, ENO2, WNT3A, INS, ALB, DLX5, GFAP, KRT18, TNFRSF11B, COMP, MMP13, MMP2, FGF4, CASP3, ANXA5, IL6, GDF7, KLF4, FOXP3, CXCR4, NOTCH1, ANGPT1, WWTR1,
GDNF, HLA-C, SMAD2, ICAM1, NOG, WNT5A, MYOD1, MYOCD, JAG1, GDF5, LPL, SRY, DCN, PDXK, CD4, ITGAM, MMP9, BAX, PDGFB, NTF3, TMPRSS11D, PCNA, ALCAM, MSX2, TP53,
MEF2C, FGF1, IL10, TNNI3, SHH, CDH2, TNC, TNFSF10, KRT19, HLA-G, IHH, TNF, CD80, CCL2, HADH, FLI1, TFRC, KDR, RBFOX3, ITGA5, CD38, CD86, DSPP, NELL1, PLCL1,
NGF, MAP2, FLT1, LEP, ABCG2, SMAD3, CD9, STAT3, PTHLH, TCF4, CCL5, MYOG, CASP8AP2, EWSR1, CD19, COL3A1, WNT10B, HNF4A, LRP5, ISL1, AFP, SOX5, BMI1, PAX6, TIMP1,
FUT4, DLK1, CDKN2A, CCND1, CDH5, CDH11, SMAD9, SOX6, SOX17, PTH, HMOX1, SIRT1, FGF7, OGN, GLB1, CD33, MET, PAX4, FZD9, TBX1, SMAD5, ACTC1, HIF1A, SCX, VCL,
TLR4, C8orf48, CFD, IL1B, ENG, GDF6, EZH2, SETDB1, ZFP42, CREB5, PDGFRB, OSM, LGALS1, MMP1, CCN2, TH, PTH1R, SFRP2, IL17A, COL1A2, PTGS2, SFRP1, PRG4, SEBOX, PSMA7,
H3-3A, H3-3B, MYH11, BGN, TAGLN, FLT3, CFAP92, SLC2A2, NCAM1, H3-7, NEUROG3, CXCL1, VCAN, HEY1, DMD, SOST, CD24, CHAD, CD40, SOD2, DNTT, ZBTB16, NOS3, FOXA2, TNFSF11,
BIRC5, ADIG, CD81, NEUROD1, HSBP1P2, CSF2, CDH1, POU5F1, UPRT, EMILIN3, EDA, PGC, HMGA2, TAB1, ITGB1, CCR4, FRZB, FOXF1, SENP6, POU5F1B, BAHCC1, MMP14, TLR3, FGF9, CNTF,
KRT3, RPL13A, GAP43, BTF3L4, CD68, LMNA, TIMP2, HGF, FICD, CXCL8, GCG, KDM2A, MTOR, CCN1, MMP3, JUN, PPIP5K1, THPO, WNT1, SMURF1, CD200, NEFM, ITGA11, CDKN1A, CXCR6,
TIMM17B, LUM, BMPR2, LRP6, GAPDH, MYF5, ID1, TIMP3, KLF15, PAX7, NUP85, RNF185, FGFR2, MAPK3, FZD8, FMOD, KY, TM4SF1, GOT2, HCN2, TSC22D3, S100A4, TGFBR1, LEF1, FZD7,
GLI1, BTBD16, MIR31, SSX2B, MYH6, CD69, BCL2L2, MIA, KERA, NLK, WNT11, SMAD4, OLIG2, BCL2L1, RBM25, FGF8, SOX10, FGFR1, GMPPA, CXCL6, NEFH, CCR2, JAK2, CXCL5, PLIN1,
SFTPC, PODXL, CD151, HMX1, TWIST2, PRKACB, CD248, MIR130B, CD59, TLR2, CXCL16, SATB2, FASLG, OPN1SW, GAS7, SCRG1, JOSD1, DIPK2A, GNG12, KCNH1, CD83, REST, F8, NR5A1, FSTL1,
TAF4, KCNN4, POU4F1, FOXD3, KCNA4, CASK, SS18, CEBPZ, NKX2-5, LHX8, EIF2AK3, PGF, REXO2, EFNB2, CCN3, SMAD7, GATA2, STEAP1, HDAC9, STRA8, ACTB, PDGFRA, CX3CL1, CXCL10, MIR346,
FOXC2, FGF18, CD63, DES, FLT3LG, CNN1, ECHDC2, PDX1, NKX2-2, CX3CR1, AMELY, MAPK8, CCL27, FOSL1, HLCS, ITGA2, CXCR3, HCN4, ADAMTS5, CCR1, ILK, ITGA4, LZTS2, SHMT2, AMELX,
NOTCH2NLA, CACNA2D1, IGF2, NOTCH2, TGFBI, EGFR, FZD1, DNM2, PXN, EXTL2, DAZL, MIR210, SUSD2, BMP3, FZD5, TGFB2, CCR7, ACTG1, GJC1, CD74, NR5A2, RPS19BP1, ACTA1, MATN3, H2AC6,
GSK3B, MC1R, MAFA, SRC, IGF1R, KRT8, CD46, MAPT, SRF, HECW2, BCOR, TGFBRAP1, CDY2A, LGALS3, BMP1, CXCR2, FASTKD2, RUNX1, HMGB1, SCARB2, HAPLN1, MIR148B, CCL20, ITGA3, NEUROG1,
DLX2, CALD1, H2AX, ZNF14, TWIST1, MRTFA, AQP5, TAGLN2, FZD6, KCNA2, GPC4, CASP8, AFAP1L1, PLIN2, CACNA1C, THBS1, PAX2, CD36, SFRP4, ROR2, ACP3, PAX9, MAP9, PPARA, RHO,
SCARB1, IL7, TBX5, IGF2BP1, GYPA, ZHX3, FGFR3, CEP41, LAMB2, MIR17, HLA-B, GALC, PLPP2, MAP3K8, COL18A1, TLR6, CDK2, XYLT1, DHCR24, TAFAZZIN, RAC3, NFATC1, CCPG1, UPK1A, GREM1,
RAC1, SYP, MNX1, IL1RN, ESR1, CHRD, ANGPTL4, SERPINF1, DCX, IL3, ITGA7, BMAL1, HBEGF, AIF1, ITM2A, TRIP10, PIWIL2, CDK4, BMP5, CCN4, HOXB4, CDC42, XIAP, CAMTA1, KAT2B,
CTNNB1, GPANK1, KDM2B, SOX11, HOXC10, IL4, CAV1, FBL, NDUFA2, GREM2, PAX3, CD47, CNGB1, CD109, CXCL3, MYH8, LRRC17, FOS, MYD88, CXCL2, PCGF5, MBP, SMURF2, TNFRSF1A, CCN5,
TNFRSF1B, TBX22, IL1A, ATF4, SERPINE1, SIKE1, TGM2, IL2, AXIN1, PDLIM7, CD164, CCL25, TMEM135, NRG1, ACVR1, PTGER4, MRAP, WNT7B, ENSA, SLC5A5, KCNH5, BECN1, MIR145, LTBP3, CLEC4F,
ULK3, MIR146A, GLI2, FHL2, EPHB4, HOXB2, SMTN, GPX1, GDF15, ID2, DLL1, BSG, MIR22, TF, CEBPB, TRPS1, COL11A1, CREB1, SKIC8, BBS12, MBTPS1, MGAM, LTBP2, CXCL13, IFNGR1,
DKK2, GOT1, IL32, ADD1, ANG, MAP1LC3B, SCAI, CASR, ACTN2, NTN1, RB1, SSH1, CSN3, MYOC, STAT1, ADAMTS4, TLR1, IRS1, ESAM, MMP12, HOXB7, COL6A1, RNF144B, ATM, HDAC1,
NKX6-1, CXCR5, JUNB, FBLL1, HES1, MYH2, CRYBB3, SSR3, MYH1, MYL2, PRELP, CCL3, LTBP4, CHEK1, SPP2, PAX1, TLR9, RAMP1, CCR5, TNFRSF10B, NUMA1, QSOX1, MIR221, WNT2, PRDX1,
IGFBP2, NFAT5, COL9A2, TRIM68, HSPA4, KRT10, SMO
